Organism: Homo sapiens
Source: DSigDB
Evidence: ChEMBL activity

Targets (5):
- ATAD5 (ATPase family AAA domain containing 5): Potency 12990.0 nM
- CYP2C19 (cytochrome P450 family 2 subfamily C member 19): Potency 3981.1 nM
- CYP2C9 (cytochrome P450 family 2 subfamily C member 9): Potency 3162.3 nM
- CYP2D6 (cytochrome P450 family 2 subfamily D member 6 (gene/pseudogene)): Potency 19952.6 nM
- CYP3A4 (cytochrome P450 family 3 subfamily A member 4): Potency 15848.9 nM

Compound: Galangin
